Dermatomyositis
Homo sapiens, Enrichr library Jensen DISEASES

Set type: genes associated with a disease
Resource: http://diseases.jensenlab.org/

Genes (11):
- HSPG2 (heparan sulfate proteoglycan 2)
- NT5C1A (5'-nucleotidase, cytosolic IA)
- MORC3 (MORC family CW-type zinc finger 3)
- LAMP3 (lysosome associated membrane protein 3)
- TRIM24 (tripartite motif containing 24)
- TRIM33 (tripartite motif containing 33)
- SARDH (sarcosine dehydrogenase)
- HLA-DRB1 (major histocompatibility complex, class II, DR beta 1)
- HLA-DQA1 (major histocompatibility complex, class II, DQ alpha 1)
- IFIH1 (interferon induced with helicase C domain 1)
- PLCL1 (phospholipase C like 1 (inactive))
